# hypotrichosis 11

Organism: Xenopus laevis
Source: Alliance of Genome Resources disease annotations
Evidence codes: IEA electronic annotation

A hypotrichosis that has material basis in a autosomal dominant mutation of the SNRPE gene on chromosome 1q32.1.

Associated genes (2):
- snrpe.L (small nuclear ribonucleoprotein polypeptide E L homeolog): implicated via orthology, IEA based on SNRPE (Hsa)
- snrpe.S (small nuclear ribonucleoprotein polypeptide E S homeolog): implicated via orthology, IEA based on SNRPE (Hsa)

Identifier: DOID:0110708
Synonyms: HYPT11; SNRPE-RELATED DISORDER
Parent terms: is a autosomal dominant disease; is a hypotrichosis
